Organism: Caenorhabditis elegans
Source: WormEnrichr library GO Molecular Function AutoRIF
Set type: genes linked to the term through PubMed papers that mention both

Genes (40):
sir-2.3, sir-2.1, hda-3, fem-1, oxi-1, egl-4, ftt-2, saeg-2, mev-1, age-1, lin-12, acy-3, hop-1, saeg-1, lsd-1, daf-12, rict-1, skn-1, daf-16, apl-1, sir-2.4, lin-35, daf-2, spr-3, spr-4,
Y45F10C.2, mdt-15, sel-12, cbp-1, spr-5, drd-5, sir-2.2, utx-1, acn-1, spr-1, aak-2, hsf-1, lips-7, hda-2, ccar-1

Gene list: histone deacetylase activity (GO:0004407)
